# Gyki-52466

Organism: Homo sapiens
Source: DSigDB
Evidence: PubChem bioassay activity

Targets (7):
- CYP1A2 (cytochrome P450 family 1 subfamily A member 2)
- CYP2C19 (cytochrome P450 family 2 subfamily C member 19): Potency 7.9433 uM
- CYP2C9 (cytochrome P450 family 2 subfamily C member 9): Potency 1.2589 uM
- CYP3A4 (cytochrome P450 family 3 subfamily A member 4): Potency 5.0119 uM; Potency 12.5893 uM
- EHMT2 (euchromatic histone lysine methyltransferase 2): Potency 7.5193 uM
- MAPT (microtubule associated protein tau)
- TDP1 (tyrosyl-DNA phosphodiesterase 1): Potency 26.6086 uM; Potency 29.8554 uM
